GO term: structural constituent of postsynaptic actin cytoskeleton
Species: Sus scrofa
Database: Gene Ontology annotations
Description: The action of a molecule that contributes to the structural integrity of a postsynaptic actin cytoskeleton.
Identifier: GO:0098973
Parent terms: is a structural constituent of cytoskeleton; is a structural constituent of postsynapse
Aspect: molecular function
Evidence codes: IBA biological aspect of ancestor; IEA electronic annotation

Genes annotated directly (4):
- ACTE1 (actin epsilon 1): enables, IBA
- ACTL8 (actin like 8): enables, IBA
- ACTB (actin beta): enables, IBA; IEA
- ACTBL2 (actin beta like 2): enables, IBA
